Set: PMC6566886 F3
Species: Homo sapiens
Database: Enrichr library PFOCR Pathways 2023
Study: PMC6566886
Set type: genes read from a pathway figure of a published paper
Resource: https://pfocr.wikipathways.org/

Genes (10):
- IRS1 (insulin receptor substrate 1)
- MTA1 (metastasis associated 1)
- STAT3 (signal transducer and activator of transcription 3)
- GRB2 (growth factor receptor bound protein 2)
- ZEB1 (zinc finger E-box binding homeobox 1)
- JAK2 (Janus kinase 2)
- EXOG (exo/endonuclease G)
- GSK3B (glycogen synthase kinase 3 beta)
- CAT (catalase)
- AKT2 (AKT serine/threonine kinase 2)
